Gene set: 15256063-Table1a
Species: Homo sapiens
Database: Harmonizome dataset GeneSigDB Published Gene Signatures
Study: PMID:15256063
Link: http://genesigdb.org/genesigdb/signaturedetail.jsp?signatureId=15256063-Table1a
Set type: PubMedID
Association: gene-PubMedID associations by PubMedID of publication reporting gene signature
Measurement: association by data aggregation

Genes (14):
ITGB8, PKMYT1, ARAF, MAPK12, RAD21, PRODH, TOP3A, ARHGAP4, ERBB4, ABL2, TRIB2, EGR1, STK4, PTP4A1
